Set: HP_HYPOHIDROSIS
Species: Homo sapiens
Database: MSigDB 2026.2.Hs, Human Phenotype Ontology
Description: Hypohidrosis. Abnormally diminished capacity to sweat. [https://orcid.org/0000-0002-0736-9199]
Exact source: HP:0000966

Members (84):
- ABCA12 (ATP binding cassette subfamily A member 12)
- ADAT3 (adenosine deaminase tRNA specific 3)
- ALDH3A2 (aldehyde dehydrogenase 3 family member A2)
- ALOX12B (arachidonate 12-lipoxygenase, 12R type)
- ALOXE3 (arachidonate epidermal lipoxygenase 3)
- ALX4 (ALX homeobox 4)
- ARNT2 (aryl hydrocarbon receptor nuclear translocator 2)
- ARX (aristaless related homeobox)
- ASPRV1 (aspartic peptidase retroviral like 1)
- CASK (calcium/calmodulin dependent serine protein kinase)
- CERS3 (ceramide synthase 3)
- CLCF1 (cardiotrophin like cytokine factor 1)
- CLDN10 (claudin 10)
- COG6 (component of oligomeric golgi complex 6)
- COL11A1 (collagen type XI alpha 1 chain)
- COQ2 (coenzyme Q2, polyprenyltransferase)
- CRLF1 (cytokine receptor like factor 1)
- CST6 (cystatin E/M)
- CSTB (cystatin B)
- CTNS (cystinosin, lysosomal cystine transporter)
- CYP4F22 (cytochrome P450 family 4 subfamily F member 22)
- EDA (ectodysplasin A)
- EDA2R (ectodysplasin A2 receptor)
- EDAR (ectodysplasin A receptor)
- EDARADD (EDAR associated via death domain)
- ELOVL4 (ELOVL fatty acid elongase 4)
- ELP1 (elongator acetyltransferase complex subunit 1)
- ERCC4 (ERCC excision repair 4, endonuclease catalytic subunit)
- ERCC6 (ERCC excision repair 6, chromatin remodeling factor)
- ERCC8 (ERCC excision repair 8, CSA ubiquitin ligase complex subunit)
- FAM111B (FAM111 trypsin like peptidase B)
- FGFR1 (fibroblast growth factor receptor 1)
- FLG (filaggrin)
- GHR (growth hormone receptor)
- GJB2 (gap junction protein beta 2)
- GJB6 (gap junction protein beta 6)
- GLA (galactosidase alpha)
- GMPPA (GDP-mannose pyrophosphorylase A)
- HESX1 (HESX homeobox 1)
- HEXB (hexosaminidase subunit beta)
- IKBKG (inhibitor of nuclear factor kappa B kinase regulatory subunit gamma)
- ITPR3 (inositol 1,4,5-trisphosphate receptor type 3)
- KCTD1 (potassium channel tetramerization domain containing 1)
- KDF1 (keratinocyte differentiation factor 1)
- KRT14 (keratin 14)
- LEF1 (lymphoid enhancer binding factor 1)
- LIFR (LIF receptor subunit alpha)
- LIPN (lipase family member N)
- LMNB1 (lamin B1)
- LRP6 (LDL receptor related protein 6)
- LRRC7 (leucine rich repeat containing 7)
- MADD (MAP kinase activating death domain)
- MBTPS2 (membrane bound transcription factor peptidase, site 2)
- NECTIN1 (nectin cell adhesion molecule 1)
- NFKBIA (NFKB inhibitor alpha)
- NIPAL4 (NIPA like domain containing 4)
- OTX2 (orthodenticle homeobox 2)
- PKP1 (plakophilin 1)
- PNPLA1 (patatin like domain 1, omega-hydroxyceramide transacylase)
- POLA1 (DNA polymerase alpha 1, catalytic subunit)
- PORCN (porcupine O-acyltransferase)
- PRDM12 (PR/SET domain 12)
- PROKR2 (prokineticin receptor 2)
- RIPK4 (receptor interacting serine/threonine kinase 4)
- ROGDI (rogdi atypical leucine zipper)
- SCN9A (sodium voltage-gated channel alpha subunit 9)
- SDR9C7 (short chain dehydrogenase/reductase family 9C member 7)
- SHANK3 (SH3 and multiple ankyrin repeat domains 3)
- SLC13A5 (solute carrier family 13 member 5)
- SMARCAD1 (SNF2 related chromatin remodeling ATPase with DExD box 1)
- SOX10 (SRY-box transcription factor 10)
- SOX2 (SRY-box transcription factor 2)
- SOX3 (SRY-box transcription factor 3)
- ST14 (ST14 transmembrane serine protease matriptase)
- STIM1 (stromal interaction molecule 1)
- STS (steroid sulfatase)
- SULT2B1 (sulfotransferase family 2B member 1)
- TGM1 (transglutaminase 1)
- TP63 (tumor protein p63)
- TRAF6 (TNF receptor associated factor 6)
- TRIP4 (thyroid hormone receptor interactor 4)
- TSPEAR (thrombospondin type laminin G domain and EAR repeats)
- WNT10A (Wnt family member 10A)
- ZFHX2 (zinc finger homeobox 2)
